Organism: Mus musculus
Source: Alliance of Genome Resources disease annotations
Evidence codes: IEA electronic annotation

Associated genes (3):
- Tars1 (threonyl-tRNA synthetase 1): implicated via orthology, IEA based on THS1 (Sce)
- Tars2 (threonyl-tRNA synthetase 2, mitochondrial (putative)): implicated via orthology, IEA based on THS1 (Sce)
- Tars3 (threonyl-tRNA synthetase 3): implicated via orthology, IEA based on THS1 (Sce)

Further genes annotated to more specific terms (7):
- Aars1 (alanyl-tRNA synthetase 1)
- Gtf2e2 (general transcription factor II E, polypeptide 2 (beta subunit))
- Mars1 (methionine-tRNA synthetase 1)
- Mplkip (M-phase specific PLK1 intereacting protein)
- Mplkipl1 (M-phase specific PLK1 intereacting protein like 1)
- Rnf113a1 (ring finger protein 113A1)
- Rnf113a2 (ring finger protein 113A2)

Disease: nonphotosensitive trichothiodystrophy
A trichothiodystrophy characterized by absence of extreme sensitivity to UV radiation.
Identifier: DOID:0111867
Synonyms: ABHS; Amish Brittle Hair Brain Syndrome; Amish Brittle Hair Syndrome; BIDS; BIDS BRITTLE HAIR-IMPAIRED INTELLECT-DECREASED FERTILITY-SHORT STATURE SYNDROME; BIDS Syndrome
Parent terms: is a trichothiodystrophy
Child terms with annotated genes: nonphotosensitive trichothiodystrophy 4 (2); nonphotosensitive trichothiodystrophy 8 (1); nonphotosensitive trichothiodystrophy 9 (1); nonphotosensitive trichothiodystrophy 5 (2); nonphotosensitive trichothiodystrophy 7 (1); nonphotosensitive trichothiodystrophy 6 (1)
